Organism: Homo sapiens
Source: Gene Ontology annotations
Aspect: molecular function
Evidence codes: IDA direct assay; IEA electronic annotation; IMP mutant phenotype; IPI physical interaction; TAS traceable author statement

Genes annotated directly (6):
- PEX39 (peroxisomal biogenesis factor 39): enables, IDA PMID:40739340
- PEX7 (peroxisomal biogenesis factor 7): enables, IDA PMID:11931631; IDA (has input ACAA1) PMID:22057399; IDA (has input ACAA1) PMID:25538232; IDA PMID:9090381; 2 more
- PEX19 (peroxisomal biogenesis factor 19): enables, IDA PMID:14709540
- BABAM2 (BRISC and BRCA1 A complex member 2): enables, TAS PMID:11676476
- PEX5L (peroxisomal biogenesis factor 5 like): enables, IDA PMID:11463335; IDA PMID:18346465
- PEX5 (peroxisomal biogenesis factor 5): enables, IDA PMID:10514471; IDA PMID:11463335; IDA PMID:12456682; IDA PMID:17157249; 7 more

GO term: peroxisome signal sequence receptor activity
Binding to a peroxisomal targeting sequence, a short stretch of amino acids found in a protein that acts as a signal to localize the protein to the peroxisome.
Identifier: GO:0000268
Synonyms: PTS receptor
Parent terms: is a signal sequence receptor activity
